Organism: Mus musculus
Source: Alliance of Genome Resources disease annotations
Evidence codes: IEA electronic annotation

Associated genes (1):
- Pdgfrb (platelet derived growth factor receptor, beta polypeptide): implicated via orthology, IEA based on PDGFRB (Hsa)

Disease: infantile myofibromatosis 1
An infantile myofibromatosis that has material basis in heterozygous mutation in the PDGFRB gene on chromosome 5q32.
Identifier: DOID:0070666
Synonyms: IMF1
Parent terms: is a autosomal dominant disease; is a infantile myofibromatosis
